TDP1 (Homo sapiens): relations recorded in curated interaction databases

TDP1 interacts with APLF (IntAct/BioGRID) [PMID 26186194, 28514442, 33961781]; APTX (BioGRID) [PMID 35271311]; ATM (IntAct/BioGRID) [PMID 17478428, 19851285]; BAG6 (IntAct) [PMID 32814053]; CETN1 (IntAct/BioGRID) [PMID 28514442, 33961781]; CHCHD2P9 (IntAct) [PMID 24981860]; CHTOP (IntAct/BioGRID) [PMID 24981860]; CSNK1D (IntAct/BioGRID) [PMID 28514442, 33961781]; DCLRE1B (IntAct) [PMID 32814053]; FEN1 (IntAct/BioGRID) [PMID 30021884]; GOLGA1 (BioGRID) [PMID 26344197]; H2AX (IntAct) [PMID 19851285]; H2BC10 (BioGRID) [PMID 34079125]; H2BC4 (BioGRID) [PMID 34079125]; H2BC6 (BioGRID) [PMID 34079125]; H2BC7 (BioGRID) [PMID 34079125]; H2BC8 (BioGRID) [PMID 34079125]; KPNA2 (IntAct/BioGRID) [PMID 24981860, 33961781]; LDHAL6B (IntAct) [PMID 32814053]; LIG3 (BIND/IntAct/BioGRID/HPRD) [PMID 15744309, 24981860, 29523818, 33961781, 35271311]; MOV10 (BioGRID) [PMID 22658674]; MRTFA (IntAct) [PMID 32814053]; NUP153 (BioGRID) [PMID 26186194, 35271311]; PARP1 (BioGRID) [PMID 35271311]; PIAS1 (IntAct) [PMID 32814053].
TDP1 interacts with POC1B (IntAct/BioGRID) [PMID 24981860]; POLB (IntAct/BioGRID) [PMID 26186194, 28514442, 33961781, 35271311]; PRMT5 (BioGRID) [PMID 35705029]; RASSF1 (IntAct) [PMID 32814053]; RBPJ (BioGRID) [PMID 36129980]; RNF111 (IntAct) [PMID 32814053]; RYBP (IntAct) [PMID 32814053]; SMPX (BioGRID) [PMID 24981860]; SPATA2L (IntAct) [PMID 32814053]; SSRP1 (BioGRID) [PMID 35271311]; TERF2 (IntAct) [PMID 32814053]; TMPRSS4 (BioGRID) [PMID 34709727]; TOP1 (HPRD) [PMID 12618186]; TRIM33 (IntAct) [PMID 20603019]; TRIM67 (BioGRID) [PMID 36215168]; UCHL3 (BioGRID) [PMID 35705029]; USP11 (IntAct/BioGRID) [PMID 24981860]; VAC14 (IntAct) [PMID 32814053]; VAMP2 (BioGRID) [PMID 22939629]; VCP (BioGRID) [PMID 26344197]; XRCC1 (IntAct/BioGRID) [PMID 19851285, 24981860, 35271311, 35705029].
TDP1 is in a complex with APLF (IntAct) [PMID 14681455, 21652643, 33087283, 34339737]; APTX (IntAct) [PMID 14681455, 21652643, 33087283, 34339737]; LIG3 (IntAct/CORUM) [PMID 14681455, 15744309, 21652643, 33087283, 34339737]; PNKP (IntAct/CORUM) [PMID 14681455, 15744309, 21652643, 33087283, 34339737]; POLB (IntAct) [PMID 14681455, 21652643, 33087283, 34339737]; XRCC1 (IntAct/CORUM) [PMID 14681455, 15744309, 21652643, 33087283, 34339737].